microRNA set: AGAACUU
Species: Rattus norvegicus
Database: miEAA, miRBase Seed family mature

microRNAs (1):
- rno-miR-449c-3p
